Organism: Homo sapiens
Source: Human Phenotype Ontology gene annotations
Further genes annotated only to more specific terms: 1228

Genes with this phenotype in their diseases (176):
- AARS1: Non-specific early-onset epileptic encephalopathy (ORPHA:442835, very rare)
- ACTL6B: Non-specific early-onset epileptic encephalopathy (ORPHA:442835, very rare)
- ALG11: ALG11-CDG (ORPHA:280071, frequent)
- AP3B2: Non-specific early-onset epileptic encephalopathy (ORPHA:442835, very rare)
- APP: Early-onset autosomal dominant Alzheimer disease (ORPHA:1020, occasional)
- ARID1B: 6q25.2q25.3 microdeletion syndrome (ORPHA:251056, frequent)
- ATP1A2: Non-specific early-onset epileptic encephalopathy (ORPHA:442835, very rare)
- ATP1A3 (ATPase Na+/K+ transporting subunit alpha 3): Non-specific early-onset epileptic encephalopathy (ORPHA:442835, very rare)
- ATP6V1A: Non-specific early-onset epileptic encephalopathy (ORPHA:442835, very rare)
- ATP8A2 (ATPase phospholipid transporting 8A2): Dysequilibrium syndrome (ORPHA:1766, occasional)
- B3GLCT: Peters plus syndrome (ORPHA:709, frequent)
- BEST1: Adult-onset foveomacular vitelliform dystrophy (ORPHA:99000, very frequent)
- BRAF: Cardiofaciocutaneous syndrome (ORPHA:1340, very frequent)
- BRCA1: Fanconi anemia (ORPHA:84, occasional)
- BRCA2: Fanconi anemia (ORPHA:84, occasional)
- BRIP1: Fanconi anemia (ORPHA:84, occasional)
- BUB1 (BUB1 mitotic checkpoint serine/threonine kinase): Mosaic variegated aneuploidy syndrome (ORPHA:1052, frequent)
- BUB1B: Mosaic variegated aneuploidy syndrome (ORPHA:1052, frequent)
- BUB3 (BUB3 mitotic checkpoint protein): Mosaic variegated aneuploidy syndrome (ORPHA:1052, frequent)
- CA8: Dysequilibrium syndrome (ORPHA:1766, occasional)
- CACNA1A: Spinocerebellar ataxia type 6 (ORPHA:98758, frequent); Non-specific early-onset epileptic encephalopathy (ORPHA:442835, very rare)
- CACNA1B: Non-specific early-onset epileptic encephalopathy (ORPHA:442835, very rare)
- CACNA2D1: Non-specific early-onset epileptic encephalopathy (ORPHA:442835, very rare)
- CASZ1: 1p36 deletion syndrome (ORPHA:1606, frequent)
- CDH1: Blepharo-cheilo-odontic syndrome (ORPHA:1997, frequent)
- CDH3: EEM syndrome (ORPHA:1897, frequent)
- CDK19: Non-specific early-onset epileptic encephalopathy (ORPHA:442835, very rare)
- CELF2: Non-specific early-onset epileptic encephalopathy (ORPHA:442835, very rare)
- CEP57: Mosaic variegated aneuploidy syndrome (ORPHA:1052, frequent)
- CHD7: CHARGE syndrome (ORPHA:138, occasional)
- CLEC7A: Chronic mucocutaneous candidiasis (ORPHA:1334, occasional)
- CLTC: Non-specific early-onset epileptic encephalopathy (ORPHA:442835, very rare)
- CLTRN: Hartnup disease (ORPHA:2116, frequent)
- CNKSR2: Non-specific early-onset epileptic encephalopathy (ORPHA:442835, very rare)
- CORIN: Preeclampsia (ORPHA:275555, occasional)
- CTNND1: Blepharo-cheilo-odontic syndrome (ORPHA:1997, frequent)
- CYFIP2: Non-specific early-onset epileptic encephalopathy (ORPHA:442835, very rare)
- DACT1: Townes-Brocks syndrome (ORPHA:857, occasional)
- DALRD3: Non-specific early-onset epileptic encephalopathy (ORPHA:442835, very rare)
- DDX3X: X-linked intellectual disability-hypotonia-movement disorder syndrome (ORPHA:457260, frequent)
- DEPDC5: Non-specific early-onset epileptic encephalopathy (ORPHA:442835, very rare)
- DHDDS: Non-specific early-onset epileptic encephalopathy (ORPHA:442835, very rare)
- DNM1: Non-specific early-onset epileptic encephalopathy (ORPHA:442835, very rare)
- DPYD: 1p21.3 microdeletion syndrome (ORPHA:293948, very frequent)
- DYRK1A: Intellectual disability syndrome due to a DYRK1A point mutation (ORPHA:464311, frequent)
- EDN3: Waardenburg-Shah syndrome (ORPHA:897, very frequent)
- EDNRB: Waardenburg-Shah syndrome (ORPHA:897, very frequent)
- EEF1A2: Non-specific early-onset epileptic encephalopathy (ORPHA:442835, very rare)
- ERCC4: Fanconi anemia (ORPHA:84, occasional)
- FAAP100: Fanconi anemia (ORPHA:84, occasional)
- FANCA: Fanconi anemia (ORPHA:84, occasional)
- FANCB: Fanconi anemia (ORPHA:84, occasional)
- FANCC: Fanconi anemia (ORPHA:84, occasional)
- FANCD2: Fanconi anemia (ORPHA:84, occasional)
- FANCE: Fanconi anemia (ORPHA:84, occasional)
- FANCF: Fanconi anemia (ORPHA:84, occasional)
- FANCG (FA complementation group G): Fanconi anemia (ORPHA:84, occasional)
- FANCI: Fanconi anemia (ORPHA:84, occasional)
- FANCL: Fanconi anemia (ORPHA:84, occasional)
- FANCM: Fanconi anemia (ORPHA:84, occasional)
- FBXO28: Non-specific early-onset epileptic encephalopathy (ORPHA:442835, very rare)
- FGF12: Non-specific early-onset epileptic encephalopathy (ORPHA:442835, very rare)
- FGFR2: Cutis gyrata-acanthosis nigricans-craniosynostosis syndrome (ORPHA:1555, occasional)
- FLT1: Preeclampsia (ORPHA:275555, occasional)
- FOXE3: Congenital primary aphakia (ORPHA:83461, frequent)
- FOXG1: Non-specific early-onset epileptic encephalopathy (ORPHA:442835, very rare)
- FZR1: Non-specific early-onset epileptic encephalopathy (ORPHA:442835, very rare)
- GABBR2: Non-specific early-onset epileptic encephalopathy (ORPHA:442835, very rare)
- GABRA2: Non-specific early-onset epileptic encephalopathy (ORPHA:442835, very rare)
- GABRA5: Non-specific early-onset epileptic encephalopathy (ORPHA:442835, very rare)
- GABRB2: Non-specific early-onset epileptic encephalopathy (ORPHA:442835, very rare)
- GABRD: 1p36 deletion syndrome (ORPHA:1606, frequent)
- GABRG2: Non-specific early-onset epileptic encephalopathy (ORPHA:442835, very rare)
- GJA1: Oculodentodigital dysplasia (ORPHA:2710, frequent)
- GNAQ: Sturge-Weber syndrome (ORPHA:3205, occasional)
- GORAB: Geroderma osteodysplastica (ORPHA:2078, occasional)
- GRIN2D: Non-specific early-onset epileptic encephalopathy (ORPHA:442835, very rare)
- HCN1: Non-specific early-onset epileptic encephalopathy (ORPHA:442835, very rare)
- HGD: Alkaptonuria (ORPHA:56, very frequent)
- HRAS (HRas proto-oncogene, GTPase): Linear nevus sebaceus syndrome (ORPHA:2612, frequent)
- HSPG2: 1p36 deletion syndrome (ORPHA:1606, frequent)
- IL17F: Chronic mucocutaneous candidiasis (ORPHA:1334, occasional)
- IL17RA: Chronic mucocutaneous candidiasis (ORPHA:1334, occasional)
- IL17RC: Chronic mucocutaneous candidiasis (ORPHA:1334, occasional)
- IMPG1 (interphotoreceptor matrix proteoglycan 1): Adult-onset foveomacular vitelliform dystrophy (ORPHA:99000, very frequent)
- IMPG2: Adult-onset foveomacular vitelliform dystrophy (ORPHA:99000, very frequent)
- JAK2: Polycythemia vera (ORPHA:729, frequent)
- KCNA2: Non-specific early-onset epileptic encephalopathy (ORPHA:442835, very rare)
- KCNAB2: 1p36 deletion syndrome (ORPHA:1606, frequent)
- KCNB1: Non-specific early-onset epileptic encephalopathy (ORPHA:442835, very rare)
- KCNC2: Non-specific early-onset epileptic encephalopathy (ORPHA:442835, very rare)
- KCNH5: Non-specific early-onset epileptic encephalopathy (ORPHA:442835, very rare)
- KCTD7: Progressive myoclonic epilepsy type 3 (ORPHA:263516, occasional)
- KIF11: Microcephaly-chorioretinopathy-lymphedema syndrome (ORPHA:2526, very frequent)
- KRAS: Linear nevus sebaceus syndrome (ORPHA:2612, frequent); Cardiofaciocutaneous syndrome (ORPHA:1340, very frequent)
- LIFR: Stüve-Wiedemann syndrome (ORPHA:3206, very frequent)
- LUZP1: 1p36 deletion syndrome (ORPHA:1606, frequent)
- MAD2L2: Fanconi anemia (ORPHA:84, occasional)
- MAGEL2: Prader-Willi syndrome due to paternal deletion of 15q11q13 type 2 (ORPHA:177904, frequent); Prader-Willi syndrome due to paternal deletion of 15q11q13 type 1 (ORPHA:177901, frequent)
- MAP2K1: Cardiofaciocutaneous syndrome (ORPHA:1340, very frequent)
- MAP2K2: Cardiofaciocutaneous syndrome (ORPHA:1340, very frequent)
- MDGA2: Non-specific early-onset epileptic encephalopathy (ORPHA:442835, very rare)
- MEN1: Insulinoma (ORPHA:97279, occasional)
- MITF: Waardenburg-Shah syndrome (ORPHA:897, very frequent)
- MMP23B: 1p36 deletion syndrome (ORPHA:1606, frequent)
- NDN: Prader-Willi syndrome due to paternal deletion of 15q11q13 type 2 (ORPHA:177904, frequent); Prader-Willi syndrome due to paternal deletion of 15q11q13 type 1 (ORPHA:177901, frequent)
- NECAP1: Non-specific early-onset epileptic encephalopathy (ORPHA:442835, very rare)
- NRAS: Linear nevus sebaceus syndrome (ORPHA:2612, frequent)
- NTRK2: Non-specific early-onset epileptic encephalopathy (ORPHA:442835, very rare)
- NUS1: Non-specific early-onset epileptic encephalopathy (ORPHA:442835, very rare)
- OCA2: Prader-Willi syndrome due to paternal deletion of 15q11q13 type 2 (ORPHA:177904, frequent); Prader-Willi syndrome due to paternal deletion of 15q11q13 type 1 (ORPHA:177901, frequent)
- PACS2: Non-specific early-onset epileptic encephalopathy (ORPHA:442835, very rare)
- PALB2: Fanconi anemia (ORPHA:84, occasional)
- PARS2: Non-specific early-onset epileptic encephalopathy (ORPHA:442835, very rare)
- PAX3: Waardenburg syndrome type 1 (ORPHA:894, very frequent)
- PAX6: Foveal hypoplasia-presenile cataract syndrome (ORPHA:2253, very frequent)
- PDPN: 1p36 deletion syndrome (ORPHA:1606, frequent)
- PEX7 (peroxisomal biogenesis factor 7): Adult Refsum disease (ORPHA:773, very frequent)
- PHYH: Adult Refsum disease (ORPHA:773, very frequent)
- PLG: Hypoplasminogenemia (ORPHA:722, very frequent)
- POLG: Alpers-Huttenlocher syndrome (ORPHA:726, frequent)
- POLR1A: Burn-McKeown syndrome (ORPHA:1200, occasional)
- PPP3CA: Non-specific early-onset epileptic encephalopathy (ORPHA:442835, very rare)
- PRDM16: 1p36 deletion syndrome (ORPHA:1606, frequent)
- PRKCZ (protein kinase C zeta): 1p36 deletion syndrome (ORPHA:1606, frequent)
- PRNP: Inherited Creutzfeldt-Jakob disease (ORPHA:282166, frequent)
- PRPH2: Adult-onset foveomacular vitelliform dystrophy (ORPHA:99000, very frequent)
- PSEN1: Early-onset autosomal dominant Alzheimer disease (ORPHA:1020, occasional)
- PSEN2: Early-onset autosomal dominant Alzheimer disease (ORPHA:1020, occasional)
- PYCR1: Geroderma osteodysplastica (ORPHA:2078, occasional)
- RAD51: Fanconi anemia (ORPHA:84, occasional)
- RAD51C: Fanconi anemia (ORPHA:84, occasional)
- RERE: 1p36 deletion syndrome (ORPHA:1606, frequent)
- RFWD3: Fanconi anemia (ORPHA:84, occasional)
- RS1: X-linked retinoschisis (ORPHA:792, very frequent)
- SALL1: Townes-Brocks syndrome (ORPHA:857, occasional)
- SATB1: KOHLSCHUTTER-TONZ SYNDROME-LIKE (OMIM:619229, 3/12)
- SATB2: SATB2-associated syndrome due to a pathogenic variant (ORPHA:576283, frequent)
- SCN1A: Non-specific early-onset epileptic encephalopathy (ORPHA:442835, very rare)
- SCN3A: Non-specific early-onset epileptic encephalopathy (ORPHA:442835, very rare)
- SCN8A: Non-specific early-onset epileptic encephalopathy (ORPHA:442835, very rare)
- SEMA3E (semaphorin 3E): CHARGE syndrome (ORPHA:138, occasional)
- SHH: microphthalmia, isolated, with coloboma 5 (OMIM:611638, frequent)
- SKI: 1p36 deletion syndrome (ORPHA:1606, frequent)
- SLC13A5: Non-specific early-onset epileptic encephalopathy (ORPHA:442835, very rare)
- SLC1A2: Non-specific early-onset epileptic encephalopathy (ORPHA:442835, very rare)
- SLC25A24: Gorlin-Chaudhry-Moss syndrome (ORPHA:2095, very frequent)
- SLC38A3: Non-specific early-onset epileptic encephalopathy (ORPHA:442835, very rare)
- SLC6A19: Hartnup disease (ORPHA:2116, frequent)
- SLX4: Fanconi anemia (ORPHA:84, occasional)
- SNAP29: CEDNIK syndrome (ORPHA:66631, occasional)
- SNRPN (small nuclear ribonucleoprotein polypeptide N): Prader-Willi syndrome due to paternal deletion of 15q11q13 type 2 (ORPHA:177904, frequent); Prader-Willi syndrome due to paternal deletion of 15q11q13 type 1 (ORPHA:177901, frequent)
- SORL1: Early-onset autosomal dominant Alzheimer disease (ORPHA:1020, occasional)
- SOX10: Waardenburg-Shah syndrome (ORPHA:897, very frequent)
- SPEN: 1p36 deletion syndrome (ORPHA:1606, frequent)
- STOX1: Preeclampsia (ORPHA:275555, occasional)
- SYNGAP1: Non-specific early-onset epileptic encephalopathy (ORPHA:442835, very rare)
- SYNJ1: Non-specific early-onset epileptic encephalopathy (ORPHA:442835, very rare)
- SZT2 (SZT2 subunit of KICSTOR complex): Non-specific early-onset epileptic encephalopathy (ORPHA:442835, very rare)
- TOMM40: Early-onset autosomal dominant Alzheimer disease (ORPHA:1020, occasional)
- TRAF3IP2: Chronic mucocutaneous candidiasis (ORPHA:1334, occasional)
- TRAK1: Non-specific early-onset epileptic encephalopathy (ORPHA:442835, very rare)
- TREM2: Early-onset autosomal dominant Alzheimer disease (ORPHA:1020, occasional)
- TRIP13: Mosaic variegated aneuploidy syndrome (ORPHA:1052, frequent)
- TUBB2B: Dysequilibrium syndrome (ORPHA:1766, occasional)
- TXNL4A: Burn-McKeown syndrome (ORPHA:1200, occasional)
- UBA5: Non-specific early-onset epileptic encephalopathy (ORPHA:442835, very rare)
- UBE2T: Fanconi anemia (ORPHA:84, occasional)
- UBE4B: 1p36 deletion syndrome (ORPHA:1606, frequent)
- UFSP2: Non-specific early-onset epileptic encephalopathy (ORPHA:442835, very rare)
- VLDLR: Dysequilibrium syndrome (ORPHA:1766, occasional)
- WAC: Facial dysmorphism-developmental delay-behavioral abnormalities syndrome due to WAC point mutation (ORPHA:466950, frequent)
- WDR81: Dysequilibrium syndrome (ORPHA:1766, occasional)
- XRCC2: Fanconi anemia (ORPHA:84, occasional)
- YWHAG (tyrosine 3-monooxygenase/tryptophan 5-monooxygenase activation protein gamma): Non-specific early-onset epileptic encephalopathy (ORPHA:442835, very rare)
- YY1: Insulinoma (ORPHA:97279, occasional)

Genes in whose patients this phenotype was looked for and not seen (2):
- ESRRB (estrogen related receptor beta): autosomal recessive nonsyndromic hearing loss 35 (OMIM:608565, 0/8)
- LRP1 : keratosis pilaris atrophicans (OMIM:604093, 0/4)

Phenotype: Abnormality of vision
Abnormality of eyesight (visual perception).
Identifier: HP:0000504
Synonyms: Abnormality of sight; Vision issue
Parent terms: is a Abnormal eye physiology
Child terms with annotated genes: Visual impairment (1207); Color vision defect (234); Photophobia (312); Blurred vision (57); Nyctalopia (242); Abnormality of binocular vision (78); Hemeralopia (10); Metamorphopsia (43); Poor visual behavior for age (4); Bradyopsia (3); Difficulty adjusting to changes in luminance (3); Photopsia (103); Reduced contrast sensitivity (17); Amaurosis fugax (44); Entoptic phenomenon (13)
